Organism: Homo sapiens
Source: ChEA3 tissue library, cervix
Content: genes co-expressed with the factor in samples of this tissue

Co-expressed genes (300):
PSMD3, MEN1, MTA2, UBL4A, SPINDOC, TUBG1, BABAM1, ELK1, FARSA, FXR2, DPH2, MRPL10, CDK16, WDR46, ECE2, EIF3B, TBC1D13, CSK, ZNF768, RRP9, GTF3C2, ATP5MF-PTCD1, PIERCE1, SLC61A1, ZNF511,
SMYD5, NMT1, PRPF19, ELP5, TEAD4, IMPDH1, TCF3, CDC37, OTUD5, TMEM109, PPME1, RPP25, ZNF282, CDC34, SLC35A2, UBQLN4, ERAL1, GORASP1, B4GALT2, SAMD1, FTSJ3, KCNH4, TFE3, PRMT1, THOP1,
EMD, SENP3, DNAAF5, NOL3, MRPL28, GDI1, UBTF, INTS15, ATXN7L3, PRDM12, PRR14, NFKBIL1, GARIN5A, ERI3, PRDX2, RBM42, TMED9, THAP11, AAMP, ARF5, PCBD1, CCDC51, TMEM250, CAPNS1, SARS2,
SPR, SLC25A38, NLRX1, SERPINF2, FTSJ1, NOB1, KCNQ4, LMAN2L, AGPAT1, TMCC2, METTL13, MESP1, SAMD10, VPS37C, CRIP1, EFNA3, U2AF2, CARM1, NCLN, VSIG10L, KIAA2013, EIPR1, UBE2M, PSMC3, PPP1R14B,
LRRC61, SAC3D1, SGTA, CPTP, POMGNT2, EXOSC5, FLOT2, TAB1, TMEM214, CSNK1G2, RNF220, LHPP, YIPF2, COA4, SIRT6, FPGS, AGAP3, NAXE, SLC25A39, KCTD15, UBL7, HRAS, ARAF, ENTR1, GIT1,
PIGT, DNAJA3, ISOC2, ADCK2, BORCS8-MEF2B, PA2G4, KLHDC3, PPP4C, MCRS1, RNF40, MAPKAPK3, ENKD1, SLC39A1, DDX54, RNF187, PLP2, DPP3, IMP4, BAP1, GUCD1, ABCF2, GPR108, THAP4, TIMM17B, SLC27A4,
UBA1, PMF1, ZNF672, MAP3K10, ZNF784, ECHS1, PGLS, HSPBP1, SUV39H1, TUFM, HSD17B10, USP21, NACC1, PEMT, WDR5, ELF4, PYCR1, NR2F6, BTBD2, TLCD3A, ZNF653, SH3BP5L, PFN1, SLC41A1, ZNF48,
TTLL12, PRKCSH, FBL, ACTR5, PCGF2, SCAMP3, ALG3, QRICH1, DHX38, ITPA, SURF4, AGPAT2, RXRB, EEFSEC, B4GALT7, TMEM9, SSRP1, RPUSD2, SH2B2, PWWP2B, CDR2L, ZDHHC3, FBRSL1, CCDC86, TMEM147,
INTS5, BBLN, SETD1A, CRTC2, MOB2, FBXL16, PPP1R26, ESRRA, HDHD5, WIPI2, TAOK2, ARL8A, MRPL12, WRNIP1, NOC4L, PHB1, PPP6R1, B4GALT3, COPE, MRPS18A, FKBPL, FAAHP1, R3HDM4, SPRYD3, COPS7A,
IP6K1, TMUB1, TRIM28, ADISSP, RELA, KCTD2, ILRUN, SRM, RING1, POLD2, CYP11A1, C10orf90, IQSEC2, E2F1, ZNF865, RPAP1, PEX14, PAGR1, FKBP8, ABCF3, INO80E, SF3A2, RUVBL2, TRAP1, COASY,
SCAF1, CCT7, BCAT2, UBAP2L, NSMF, YIF1A, PEX5, PPM1G, GHDC, RAVER1, DLL3, DMTN, ARRDC2, AKAP8L, POLR2E, PIAS4, CCNO, UNC119, HAUS7, SF3A1, PLAC1, TBC1D25, PRDX5, RNF208, PRMT5,
PYGO2, MRPL4, CDIP1, SGF29, NELFB, WBP1LP2, RTL8A, SLC19A1, GOT2, DOHH, PRICKLE3, ITPKA, MTFP1, ALDOA, REPIN1, PPP5C, RNF44, CSTF2, FLII, STXBP2, TMEM259, BAG6, RP11-977G19.10, PTBP1, ZNF524

Transcription factor: PREB (prolactin regulatory element binding)
